microRNA set: cytoplasmic vesicle (GO:0031410)
Species: Rattus norvegicus
Database: miEAA, GO Annotations indirect mature

microRNAs (17):
- rno-let-7d-5p
- rno-let-7i-5p
- rno-miR-1-3p
- rno-miR-10b-5p
- rno-miR-124-3p
- rno-miR-134-5p
- rno-miR-150-5p
- rno-miR-195-5p
- rno-miR-206-3p
- rno-miR-21-5p
- rno-miR-29a-3p
- rno-miR-29b-3p
- rno-miR-29c-3p
- rno-miR-30a-5p
- rno-miR-34a-3p
- rno-miR-34a-5p
- rno-miR-376b-5p
